microRNA set: atrial septum primum morphogenesis (GO:0003289)
Species: Homo sapiens
Database: miEAA, GO Annotations indirect mature

microRNAs (224):
hsa-let-7b-5p, hsa-miR-1-3p, hsa-miR-106a-5p, hsa-miR-106b-5p, hsa-miR-1193, hsa-miR-1207-3p, hsa-miR-122b-3p, hsa-miR-1251-5p, hsa-miR-1252-5p, hsa-miR-1253, hsa-miR-1267, hsa-miR-1279, hsa-miR-1287-3p, hsa-miR-129-1-3p, hsa-miR-129-2-3p, hsa-miR-129-5p, hsa-miR-1292-5p, hsa-miR-130a-3p, hsa-miR-130b-3p, hsa-miR-132-3p, hsa-miR-133a-3p, hsa-miR-137-3p, hsa-miR-138-5p, hsa-miR-139-3p, hsa-miR-140-5p,
hsa-miR-141-3p, hsa-miR-142-5p, hsa-miR-145-5p, hsa-miR-1468-3p, hsa-miR-148a-3p, hsa-miR-148b-3p, hsa-miR-151a-5p, hsa-miR-153-5p, hsa-miR-17-5p, hsa-miR-185-3p, hsa-miR-186-5p, hsa-miR-191-5p, hsa-miR-193a-3p, hsa-miR-197-3p, hsa-miR-1972, hsa-miR-199a-5p, hsa-miR-19a-3p, hsa-miR-19b-3p, hsa-miR-200a-3p, hsa-miR-200b-3p, hsa-miR-200c-3p, hsa-miR-203a-5p, hsa-miR-204-5p, hsa-miR-20a-5p, hsa-miR-20b-5p,
hsa-miR-21-3p, hsa-miR-21-5p, hsa-miR-211-5p, hsa-miR-212-3p, hsa-miR-2392, hsa-miR-23a-5p, hsa-miR-23b-5p, hsa-miR-25-3p, hsa-miR-2681-5p, hsa-miR-26a-5p, hsa-miR-26b-5p, hsa-miR-299-5p, hsa-miR-29b-3p, hsa-miR-301a-3p, hsa-miR-301b-3p, hsa-miR-3065-5p, hsa-miR-30a-5p, hsa-miR-30b-5p, hsa-miR-30c-5p, hsa-miR-30d-5p, hsa-miR-30e-5p, hsa-miR-31-5p, hsa-miR-3127-3p, hsa-miR-3133, hsa-miR-3134,
hsa-miR-3158-5p, hsa-miR-3163, hsa-miR-3187-3p, hsa-miR-32-5p, hsa-miR-335-5p, hsa-miR-338-3p, hsa-miR-340-5p, hsa-miR-34a-5p, hsa-miR-3529-3p, hsa-miR-3613-3p, hsa-miR-3616-5p, hsa-miR-3618, hsa-miR-3622b-5p, hsa-miR-363-3p, hsa-miR-3658, hsa-miR-365a-3p, hsa-miR-3661, hsa-miR-3662, hsa-miR-3666, hsa-miR-367-3p, hsa-miR-3679-3p, hsa-miR-369-3p, hsa-miR-3690, hsa-miR-375-3p, hsa-miR-378a-3p,
hsa-miR-378b, hsa-miR-378c, hsa-miR-378d, hsa-miR-378e, hsa-miR-378f, hsa-miR-378h, hsa-miR-378i, hsa-miR-384, hsa-miR-422a, hsa-miR-4276, hsa-miR-4278, hsa-miR-4279, hsa-miR-4295, hsa-miR-4307, hsa-miR-4310, hsa-miR-4315, hsa-miR-432-3p, hsa-miR-4428, hsa-miR-4434, hsa-miR-4435, hsa-miR-4446-5p, hsa-miR-4470, hsa-miR-4475, hsa-miR-4516, hsa-miR-4531,
hsa-miR-454-3p, hsa-miR-4638-3p, hsa-miR-4650-5p, hsa-miR-4656, hsa-miR-4659a-5p, hsa-miR-4659b-5p, hsa-miR-4671-3p, hsa-miR-4687-5p, hsa-miR-4688, hsa-miR-4701-5p, hsa-miR-4720-5p, hsa-miR-4776-3p, hsa-miR-4790-5p, hsa-miR-4795-5p, hsa-miR-4799-3p, hsa-miR-4802-3p, hsa-miR-489-3p, hsa-miR-5009-5p, hsa-miR-510-3p, hsa-miR-5190, hsa-miR-5197-3p, hsa-miR-519a-3p, hsa-miR-519b-3p, hsa-miR-519c-3p, hsa-miR-519d-3p,
hsa-miR-526b-3p, hsa-miR-539-5p, hsa-miR-548a-3p, hsa-miR-548ac, hsa-miR-548ae-3p, hsa-miR-548ah-3p, hsa-miR-548aj-3p, hsa-miR-548aj-5p, hsa-miR-548am-3p, hsa-miR-548aq-3p, hsa-miR-548ar-3p, hsa-miR-548aw, hsa-miR-548az-3p, hsa-miR-548az-5p, hsa-miR-548bb-3p, hsa-miR-548c-3p, hsa-miR-548d-3p, hsa-miR-548e-3p, hsa-miR-548f-3p, hsa-miR-548f-5p, hsa-miR-548g-5p, hsa-miR-548h-3p, hsa-miR-548j-3p, hsa-miR-548s, hsa-miR-548t-5p,
hsa-miR-548x-3p, hsa-miR-548x-5p, hsa-miR-548z, hsa-miR-555, hsa-miR-5571-3p, hsa-miR-5571-5p, hsa-miR-5582-3p, hsa-miR-5588-5p, hsa-miR-5590-5p, hsa-miR-561-3p, hsa-miR-5684, hsa-miR-5703, hsa-miR-573, hsa-miR-576-3p, hsa-miR-588, hsa-miR-596, hsa-miR-602, hsa-miR-6080, hsa-miR-6082, hsa-miR-6085, hsa-miR-618, hsa-miR-619-3p, hsa-miR-631, hsa-miR-6740-5p, hsa-miR-6743-5p,
hsa-miR-6749-3p, hsa-miR-6756-3p, hsa-miR-6779-3p, hsa-miR-6789-5p, hsa-miR-6813-5p, hsa-miR-6824-5p, hsa-miR-6826-3p, hsa-miR-6832-3p, hsa-miR-6853-5p, hsa-miR-6882-5p, hsa-miR-6884-3p, hsa-miR-6885-3p, hsa-miR-6886-3p, hsa-miR-7157-5p, hsa-miR-7159-5p, hsa-miR-7845-5p, hsa-miR-7975, hsa-miR-7977, hsa-miR-8058, hsa-miR-92a-3p, hsa-miR-92b-3p, hsa-miR-93-5p, hsa-miR-95-5p, hsa-miR-98-5p
